Set: nelfe
Organism: Homo sapiens
Source: Harmonizome dataset GeneRIF Biological Term Annotations
Set type: biological term
Association: gene-biological term associations from literature-supported statements describing functions of genes
Measurement: association by literature curation
negative elongation factor complex member E. The protein encoded by this gene is part of a complex termed negative elongation factor (NELF) which represses RNA polymerase II transcript elongation. This protein bears similarity to nuclear RNA-binding proteins; however, it has not been demonstrated that this protein binds RNA. The protein contains a tract of alternating basic and acidic residues, largely arginine (R) and aspartic acid (D). The gene localizes to the major histocompatibility complex (MHC) class III region on chromosome 6. [provided by RefSeq, Jul 2008] (NCBI Entrez Gene Database, 7936)

Genes (4):
- NELFCD (negative elongation factor complex member C/D)
- NELFB (negative elongation factor complex member B)
- NELFA (negative elongation factor complex member A)
- NELFE (negative elongation factor complex member E)
